Set: GOCC_SPERM_END_PIECE
Species: Mus musculus
Database: MSigDB 2026.2.Mm, GO cellular component
Description: sperm end piece
Exact source: GO:0097229

Members (82):
Prkcz, Unc119b, Tekt3, Slc8a3, Cfap45, Cbl, Cdk20, Pacrg, Ndrg1, Vars1, Tubb5, Dnah17, Braf, Dcdc2c, Mns1, Flad1, Sugt1, Gas8, Huwe1, Dnajb13, Spag8, Nubp1, Atp5pf, Arl13b, Atp5f1a,
Hprt1, Spaca9, Diablo, Dnali1, Lnpk, Ropn1l, Tubb3, Psma6, Tubb2b, Tubb4a, Alms1, Catspere1, Cabyr, Vps37a, Atp6v0a2, Akt1, Ndufb11, Ccdc66, Cfap251, Rbm5, Mak, Tubb2a, Rp2, Srpk2, Bad,
Glg1, Ift88, Tekt4, Spag6, Mars1, Spag6l, Egfr, Rab11fip5, Dnah9, Catspere2, Wdr11, Ddb1, Ccdc34, Cep350, Tubb1, Map2k2, Akap4, Mdm2, Aaas, Ppp1ca, Wbp11, Ift43, Ttll6, Kif11, Kif5b,
Fsip2, Csnk1d, Saxo1, Ldhc, Dnah2, Nsf, Lrpprc
